Organism: Homo sapiens
Source: ChEA3 tissue library, pancreas
Content: genes co-expressed with the factor in samples of this tissue

Co-expressed genes (300):
INTS13 HOXB8 HMMR GPSM2 SPACDR DUXAP8 NRROS TTK TFAP2A ICAM5 ERCC6L NOC3L NUF2 CYB5B SLC5A3 DKKL1 RP11-761N21.2 DLX1 GINS4 SGO2 C1QL4 AIFM1 RP11-819M15.2 UTP14A CHEK2
ECT2 BUB1 WDR75 VIM GABRD KIF20B CDCA7 DLX4 AC009302.2 DEPDC1 SIX1 RUMY4 OSR1 HTR6 IRX5 FOXD2 KLHL4 CASTOR1 NEK2 DLGAP5 NDC1 SEMA3A ZMYM1 GBX2 RNF182
TUFM PARPBP RTTN NDC80 ANLN KIF14 DFFA DHFR SPRY4 NKX2-5 CCT4 MSH2 HK2P1 RUMY1 CENPI PHLDA1 RP11-864G5.1 MND1 DNAJC2 KIF11 DDX50P2 RP11-178C3.8 ERRFI1 MRPL30 NPM1
SMC4 PDE10A GAS1 NR2F1 NUP155 FSD1 RAB27B ARMC12 YBX1 NPAS1 RP11-77K12.1 BUB1B ASPM COL6A4P1 EPOP NDUFV3 CCNHP1 HJURP TDGP1 RP11-137J7.3 ERCC1 AC104843.3 ALG1L13P SBK3 SNRPEP4
HSPB1P1 CYP4F22 DTL ASMTL PRPS2 SRPK1 RUMY2 SLC25A41 CTD-2516K3.3 TXNDC2 LMNTD1 MYC RP11-78H18.2 WDR12 NUSAP1 HASPIN WT1 SMS SKA1 GOLGA8H ANKRD34B NCAPG RP11-575G13.2 NAA15 ZNF280A
RPL24P7 RUMY3 PRRT4 CBY2 SHCBP1 KCNIP3 AP1S1 TAF5 NKRF RPL7P30 ARHGAP11A MELK RAD54B UCK2 PLK4 KIF2C THSD1 CCNA2 RP11-3J10.7 ACOT7 SLC39A10 DOCK11 SNRPGP2 ME2 CEP57L1
KNL1 CEP55 RASSF8 FAM86JP KIF4A GNRH1 GART CKAP2 CHEK1 TRIP13 PRPF40A AC005517.3 LMNB2 COLGALT1 BRINP3 DKC1 CENPE LAS1L RP11-329A14.1 MRPS6 PAICS SLC45A1 ATP8B3 PCOLCE2 RP11-203P23.2
SLC25A43 CBX3 SLC7A5P1 FMNL2 PPIAP9 ZP3 UBE2E3 SLC6A12 OLA1 GJC1 C12orf56 RP3-497J21.1 MCM7 HSPD1 NASP KIF18A GLO1 PRAME SEMA6B DNM1L XPO1 CIP2A UHRF1 DCAF8L2 EEF1E1P1
RGS20 PHF6 SEH1L BCL2L12 MYPN SERBP1 FBXO5 ARMC10P1 FASTKD4 BZW2 TAF4B PRTN3 ANKRD13B LRWD1 DLX2 NDE1 HOXB9 RAP2B RP11-312J18.5 RP11-681N23.1 RAB28P5 ELMOD1 CDCA2 PTCD3 PGAM5
SNTB2 RSPO4 NUP43 RTL3 KREMEN2 MCCC2 LRPPRC PKD1L1 IL27RA LRRC40 NOP2 PALD1 RP11-550F7.1 PMS2P10 TOPBP1 CDK1 GINS1 SCML2 CD109 CKS1BP3 UPK1A CSE1L ZNF887P RAD51AP1 KIF23
MYBL1 HSPE1P3 ZPR1 APOBEC3C RP11-424C20.2 RP11-382N13.3 DBF4 SLC35F2 ANP32E LIX1L STIL HOXB2 SFRP1 GPAT3 RP11-321A17.3 NLN MCM6 POLR3G TYMS RAET1K SNAPC2 PRR25 SHC3 EMD GNL3LP1
CDC25C AC012512.1 PRMT3 P2RX5 RP11-130L8.3 DNAAF5 DENND10P1 SASS6 CTD-2554C21.1 TBC1D3P1 NOLC1 PYGB RUVBL1 USP39 CKAP2L PBK MAD2L1 RP11-283C24.2 BEGAIN RP11-390K5.1 DDX10 PSPC1P1 THOC3 PIMREG LIN9

Transcription factor: PRRX2 (paired related homeobox 2)
